Organism: Sus scrofa
Source: Gene Ontology annotations
Aspect: biological process
Evidence codes: ISS sequence or structural similarity

Genes annotated directly (2):
- STAT5A (signal transducer and activator of transcription 5A): involved in, ISS
- STAT5B (signal transducer and activator of transcription 5B): involved in, ISS

Further genes annotated to more specific terms (1):
INHBA

GO term: luteinization
The set of processes resulting in differentiation of theca and granulosa cells into luteal cells and in the formation of a corpus luteum after ovulation.
Identifier: GO:0001553
Parent terms: is a ovulation cycle process; part of female gonad development
Child terms with annotated genes: progesterone secretion (1)
